17092989-SuppTable1
Homo sapiens, Enrichr library GeneSigDB

Study: PMID:17092989
Set type: gene signatures transcribed from tables of published papers
Resource: https://pubmed.ncbi.nlm.nih.gov/22110038/

Genes (33):
ARHGEF1, CD74, CD81, CXCR4, CYBA, D88270.1, DUSP1, EZR, FTL, GPX1, H1-10, HBA1, HBD, HLA-DMA, HLA-DPA1, HLA-DPB1, HLA-DRA, HLA-DRB1, HLA-F, IFITM3, IGHM, LAPTM5, MME, PRDX1, RP11-346E17.4,
SOX18, SRP68, TCF4, TCL1A, TOP2B, TXNIP, U6, ZFP36L2
